Relations of Homo sapiens DNASE2B in MSigDB transcription factor motif sets, through Pathway Commons

DNASE2B has its expression controlled by CEBPD; ETS2; FOXA1; FOXM1; FOXO4; MEIS1; RUNX1; STAT5A; VSX1; YY1; ZEB1.